Organism: Homo sapiens
Source: Gene Ontology annotations
Aspect: biological process
Evidence codes: IBA biological aspect of ancestor; IDA direct assay; IEA electronic annotation; ISS sequence or structural similarity

Genes annotated directly (8):
- EDN3 (endothelin 3): involved in, IDA PMID:10770212
- NMB (neuromedin B): involved in, IBA; IEA
- KISS1R (KISS1 receptor): involved in, IBA
- TACR1 (tachykinin receptor 1): involved in, IEA
- EDN1 (endothelin 1): involved in, IDA PMID:10770212
- P2RY1 (purinergic receptor P2Y1): involved in, IEA
- SOX11 (SRY-box transcription factor 11): involved in, ISS; IEA
- NMU (neuromedin U): involved in, IEA

Further genes annotated to more specific terms (134):
- GABBR1 (gamma-aminobutyric acid type B receptor subunit 1)
- ADCYAP1 (adenylate cyclase activating polypeptide 1)
- ECRG4 (ECRG4 augurin precursor)
- DRD2 (dopamine receptor D2)
- AACS (acetoacetyl-CoA synthetase)
- ARRB1 (arrestin beta 1)
- SIRT6 (sirtuin 6)
- RASL10B (RAS like family 10 member B)
- TACR3 (tachykinin receptor 3)
- C2CD2L (C2CD2 like)
- PCK2 (phosphoenolpyruvate carboxykinase 2, mitochondrial)
- GLUD1 (glutamate dehydrogenase 1)
- PRKCA (protein kinase C alpha)
- BAD (BCL2 associated agonist of cell death)
- UCN (urocortin)
- GPLD1 (glycosylphosphatidylinositol specific phospholipase D1)
- PRKACA (protein kinase cAMP-activated catalytic subunit alpha)
- RAPGEF4 (Rap guanine nucleotide exchange factor 4)
- ABCC8 (ATP binding cassette subfamily C member 8)
- GPRC6A (G protein-coupled receptor class C group 6 member A)
- BAIAP3 (BAI1 associated protein 3)
- RFX6 (regulatory factor X6)
- FFAR4 (free fatty acid receptor 4)
- GIPR (gastric inhibitory polypeptide receptor)
- INS (insulin)
- ITSN1 (intersectin 1)
- TM7SF3 (transmembrane 7 superfamily member 3)
- OXCT1 (3-oxoacid CoA-transferase 1)
- FFAR1 (free fatty acid receptor 1)
- DAB2 (DAB adaptor protein 2)
- CD38 (CD38 molecule)
- CYP19A1 (cytochrome P450 family 19 subfamily A member 1)
- ADCY8 (adenylate cyclase 8)
- C1QTNF3 (C1q and TNF related 3)
- PRKACG (protein kinase cAMP-activated catalytic subunit gamma)
- SIRT3 (sirtuin 3)
- INHBA (inhibin subunit beta A)
- GNAQ (G protein subunit alpha q)
- PDX1 (pancreatic and duodenal homeobox 1)
- EFNA5 (ephrin A5)
- DOC2B (double C2 domain beta)
- SCT (secretin)
- TCF7L2 (transcription factor 7 like 2)
- INHA (inhibin subunit alpha)
- JAK2 (Janus kinase 2)
- VAMP7 (vesicle associated membrane protein 7)
- KISS1 (KiSS-1 metastasis suppressor)
- RETN (resistin)
- PPARG (peroxisome proliferator activated receptor gamma)
- FGA (fibrinogen alpha chain)
- RAC1 (Rac family small GTPase 1)
- GNAS (GNAS complex locus)
- CRH (corticotropin releasing hormone)
- CAMP (cathelicidin antimicrobial peptide)
- LRRC8A (leucine rich repeat containing 8 VRAC subunit A)
- BMP6 (bone morphogenetic protein 6)
- ISL1 (ISL LIM homeobox 1)
- RPH3AL (rabphilin 3A like (without C2 domains))
- GHRL (ghrelin and obestatin prepropeptide)
- FGB (fibrinogen beta chain)
- PPP3CB (protein phosphatase 3 catalytic subunit beta)
- TNFSF11 (TNF superfamily member 11)
- CAPN10 (calpain 10)
- GALR1 (galanin receptor 1)
- PRKN (parkin RBR E3 ubiquitin protein ligase)
- SLC30A8 (solute carrier family 30 member 8)
- PLA2G6 (phospholipase A2 group VI)
- CARTPT (CART prepropeptide)
- AIMP1 (aminoacyl tRNA synthetase complex interacting multifunctional protein 1)
- MRGPRE (MAS related GPR family member E)
- GHRHR (growth hormone releasing hormone receptor)
- HLA-DRB1 (major histocompatibility complex, class II, DR beta 1)
- SPP1 (secreted phosphoprotein 1)
- NR1H4 (nuclear receptor subfamily 1 group H member 4)
- CRHR2 (corticotropin releasing hormone receptor 2)
- RAPGEF3 (Rap guanine nucleotide exchange factor 3)
- FGG (fibrinogen gamma chain)
- SYBU (syntabulin)
- ALDOA (aldolase, fructose-bisphosphate A)
- SLC2A2 (solute carrier family 2 member 2)
- ACSL4 (acyl-CoA synthetase long chain family member 4)
- CRHR1 (corticotropin releasing hormone receptor 1)
- PRKD1 (protein kinase D1)
- NKX6-1 (NK6 homeobox 1)
- GHRH (growth hormone releasing hormone)
- PSMD9 (proteasome 26S subunit, non-ATPase 9)
- TFR2 (transferrin receptor 2)
- PPARD (peroxisome proliferator activated receptor delta)
- CACNG4 (calcium voltage-gated channel auxiliary subunit gamma 4)
- NADK (NAD kinase)
- GPER1 (G protein-coupled estrogen receptor 1)
- GCK (glucokinase)
- GAL (galanin and GMAP prepropeptide)
- LEP (leptin)
- ABAT (4-aminobutyrate aminotransferase)
- GCG (glucagon)
- GRP (gastrin releasing peptide)
- NKX3-1 (NK3 homeobox 1)
- CACNA2D1 (calcium voltage-gated channel auxiliary subunit alpha2delta 1)
- TRPM4 (transient receptor potential cation channel subfamily M member 4)
- UCN3 (urocortin 3)
- OSBP (oxysterol binding protein)
- HNF1A (HNF1 homeobox A)
- NR0B2 (nuclear receptor subfamily 0 group B member 2)
- CASR (calcium sensing receptor)
- ILDR1 (immunoglobulin like domain containing receptor 1)
- INHBB (inhibin subunit beta B)
- BLK (BLK proto-oncogene, Src family tyrosine kinase)
- DYNLL1 (dynein light chain LC8-type 1)
- IRS2 (insulin receptor substrate 2)
- MYB (MYB proto-oncogene, transcription factor)
- NNAT (neuronatin)
- TRPA1 (transient receptor potential cation channel subfamily A member 1)
- C1QTNF1 (C1q and TNF related 1)
- NEUROD1 (neuronal differentiation 1)
- RAB8B (RAB8B, member RAS oncogene family)
- SELENOT (selenoprotein T)
- SNX4 (sorting nexin 4)
- TUNAR (transmembrane neural differentiation associated intracellular calcium regulator)
- PRKACB (protein kinase cAMP-activated catalytic subunit beta)
- MYRIP (myosin VIIA and Rab interacting protein)
- MLXIPL (MLX interacting protein like)
- TAC1 (tachykinin precursor 1)
- NLGN2 (neuroligin 2)
- SOX4 (SRY-box transcription factor 4)
- STX4 (syntaxin 4)
- TRPM5 (transient receptor potential cation channel subfamily M member 5)
- HCAR2 (hydroxycarboxylic acid receptor 2)
- TARDBP (TAR DNA binding protein)
- RBP4 (retinol binding protein 4)
- PLA2G3 (phospholipase A2 group III)
- VAMP8 (vesicle associated membrane protein 8)
- HFE (homeostatic iron regulator)
- MCU (mitochondrial calcium uniporter)

GO term: positive regulation of hormone secretion
Any process that activates or increases the frequency, rate or extent of the regulated release of a hormone from a cell.
Identifier: GO:0046887
Synonyms: up regulation of hormone secretion; up-regulation of hormone secretion; upregulation of hormone secretion
Parent terms: is a positive regulation of cell communication; is a positive regulation of signaling; is a regulation of hormone secretion; is a positive regulation of secretion by cell
Regulates: positively regulates hormone secretion
Child terms with annotated genes: positive regulation of gonadotropin secretion (8); positive regulation of adiponectin secretion (3); positive regulation of peptide hormone secretion (110); positive regulation of histamine secretion by mast cell (4); positive regulation of steroid hormone secretion (13); positive regulation of testosterone secretion (2)
